Disease: immunodeficiency 21
Species: Caenorhabditis elegans
Database: Alliance of Genome Resources disease annotations
Description: A primary immunodeficiency disease characterized by profoundly decreased or absent monocytes, B lymphocytes, natural killer (NK) lymphocytes, and circulating and tissue dendritic cells with normal or nearly normal T cell numbers that has material basis in heterozygous mutation in the GATA2 gene on chromosome 3q21.3.
Identifier: DOID:0111947
Synonyms: COMBINED IMMUNODEFICIENCY WITH SUSCEPTIBILITY TO MYCOBACTERIAL, VIRAL, AND FUNGAL INFECTIONS; DCML; dendritic cell, monocyte, B and NK lymphoid deficiency; DENDRITIC CELL, MONOCYTE, B LYMPHOCYTE, AND NATURAL KILLER LYMPHOCYTE DEFICIENCY; GATA2 deficiency; IMD21
Parent terms: is a autosomal dominant disease; is a primary immunodeficiency disease
Evidence codes: IEA electronic annotation

Associated genes (1):
- elt-1 (GATA-type domain-containing protein;Transcription factor elt-1): implicated via orthology, IEA based on GATA2 (Hsa) | marker via orthology, IEA based on GATA2 (Hsa)
